Myeloid cell, Central nervous system
Homo sapiens, CellMarker 2.0

Cell Ontology: CL:0000763
Papers: Spatial and temporal heterogeneity of mouse and human microglia at single-cell resolution. Nature 2019 (PMID 30760929)
Tissue: Central nervous system
Condition: normal

Marker genes (1):
- APOE (apolipoprotein E): experiment (PMID 30760929)
